Structure: organism (part 4 of 16)
Species: Drosophila melanogaster
Database: Alliance of Genome Resources curated wild-type expression
Description: An individual member of the species Drosophila melanogaster.
Identifier: FBbt:00000001
Parent terms: is a multicellular structure
Child terms with annotated genes: tagma (6524); embryo (4362); larva (4989); prepupa (2); pupa (51); adult (6896); organ system (7126); male organism (1748); female organism (1141); midline (4)
Further genes annotated only to more specific terms: 4496

Genes expressed here, continued:
- pain: (larval stage, northern) PMID:12705873; (larval stage, western) PMID:12705873; 1 more
- Urod: (embryonic stage 7, RNA in situ); (embryonic stage 11, RNA in situ); 20 more
- CG12708: (embryonic stage 2, RNA in situ); (embryonic stage 3, RNA in situ); 7 more
- CG31523: (embryonic stage 4, RNA in situ); (embryonic cycle 4, RNA in situ); 10 more
- Trpm: (embryonic stage 1, RNA in situ); (embryonic cycle 7, RNA in situ); 7 more
- Rheb: (embryonic cycle 8, RNA in situ); (embryonic stage 13, RNA in situ); 20 more
- sob: (embryonic cycle 8, RNA in situ); (embryonic stage 5, RNA in situ) PMID:8878683; 28 more
- Syx7 (Syntaxin 7): (adult stage, western) PMID:22934826
- Ppt1: (embryonic stage, RNA in situ) PMID:21203506
- drm: (embryonic stage 5, RNA in situ); (embryonic stage 6, RNA in situ) PMID:19679121; 8 more
- GLaz: (embryonic cycle 9, northern) PMID:10949044; (embryonic stage 9, northern) PMID:10949044; 48 more
- eff: (embryonic stage 5, RNA in situ); (embryonic stage 6, RNA in situ); 21 more
- Vha36-1: (embryonic cycle 5, RNA in situ); (embryonic stage 11, RNA in situ); 13 more
- Zw10: (embryonic stage 16, RNA in situ); (embryonic stage 13, RNA in situ); 20 more
- Rox8: (embryonic stage 7, northern) PMID:8396236; (embryonic cycle 6, RNA in situ); 38 more
- Art6: (embryonic stage 8, northern) PMID:14705965; (embryonic stage 3, northern) PMID:14705965; 27 more
- HLH54F: (embryonic cycle 6, RNA in situ); (embryonic stage 1, RNA in situ); 15 more
- mip40 (Myb-interacting protein 40): (embryonic cycle 5, RNA in situ); (embryonic stage 2, RNA in situ); 21 more
- cas: (embryonic stage 5, RNA in situ); (embryonic stage 8, RNA in situ); 14 more
- Pits: (embryonic stage 3, immunohistochemistry) PMID:27622813; (embryonic stage 2, immunohistochemistry) PMID:27622813
- CG9485 (uncharacterized protein): (embryonic stage 9, RNA in situ); (embryonic stage 14, RNA in situ); 20 more
- CG10365: (embryonic stage 5, RNA in situ); (embryonic stage 4, RNA in situ); 10 more
- Naa80 (N(alpha)-acetyltransferase 80): (embryonic cycle 8, RNA in situ); (embryonic stage 2, RNA in situ); 10 more
- CG1812 (uncharacterized protein): (embryonic stage 1, RNA in situ); (embryonic cycle 4, RNA in situ); 7 more
- SCCRO: (embryonic stage 1, RNA in situ); (embryonic cycle 4, RNA in situ); 16 more
- Ada2a: (embryonic cycle 8, RNA in situ); (embryonic cycle 4, RNA in situ); 20 more
- CG2076: (embryonic stage 8, RNA in situ); (embryonic stage 5, RNA in situ); 18 more
- CG17107: (embryonic cycle 7, RNA in situ); (embryonic stage 2, RNA in situ); 10 more
- nemy: (embryonic stage 16, RNA in situ); (embryonic stage 15, RNA in situ); 2 more
- anon-17Cb: (early extended germ band stage, northern) PMID:8155575; (gastrula stage, northern) PMID:8155575; 19 more
- Sh3beta: (embryonic stage 9, RNA in situ); (embryonic stage 14, RNA in situ); 20 more
- Jasper: (embryonic cycle 4, RNA in situ); (embryonic cycle 5, RNA in situ); 20 more
- Pp2A-29B (Protein phosphatase 2A at 29B): (embryonic stage 4, RNA in situ) PMID:1320961; (gastrula stage, RNA in situ) PMID:1320961; 7 more
- NaPi-T: (embryonic stage 7, RNA in situ); (embryonic cycle 6, RNA in situ); 20 more
- Paics: (embryonic cycle 7, RNA in situ); (embryonic cycle 8, RNA in situ); 10 more
- bi: (embryonic stage, in situ reporter) PMID:12324945
- CG3511: (embryonic stage 4, RNA in situ); (embryonic stage 3, RNA in situ); 12 more
- CG34132: (embryonic stage 4, RNA in situ); (embryonic cycle 5, RNA in situ); 10 more
- ens: (embryonic stage 7, RNA in situ); (embryonic stage 5, RNA in situ); 20 more
- gammaSnap1: (embryonic stage 12, RNA in situ); (embryonic stage 10, RNA in situ); 20 more
- CG8461: (embryonic stage 7, RNA in situ); (embryonic stage 9, RNA in situ); 20 more
- Mbs: (embryonic stage 14, RNA in situ) PMID:11874917; (embryonic stage 2, RNA in situ) PMID:11874917; 28 more
- E(z): (embryonic cycle 6, RNA in situ); (embryonic cycle 3, RNA in situ); 18 more
- nero: (embryonic cycle 8, RNA in situ); (embryonic stage 6, RNA in situ); 12 more
- CG1236: (embryonic cycle 5, RNA in situ); (embryonic cycle 6, RNA in situ); 7 more
- Jupiter: (embryonic cycle 8, RNA in situ); (embryonic cycle 7, RNA in situ); 17 more
- CG8950: (embryonic stage 1, RNA in situ); (embryonic stage 4, RNA in situ); 10 more
- Roe1: (embryonic cycle 6, RNA in situ); (embryonic cycle 5, RNA in situ); 7 more
- Fum1: (embryonic cycle 7, RNA in situ); (embryonic stage 2, RNA in situ); 10 more
- CG5112: (embryonic cycle 4, RNA in situ); (embryonic stage 6, RNA in situ); 10 more
- Orc6: (embryonic stage 3, RNA in situ); (embryonic cycle 4, RNA in situ); 12 more
- Vlet: (embryonic stage 1, RNA in situ); (embryonic cycle 5, RNA in situ); 10 more
- CG31075: (embryonic stage 3, RNA in situ); (embryonic cycle 6, RNA in situ); 7 more
- pod1: (embryonic stage 9, RNA in situ); (embryonic stage 2, RNA in situ); 12 more
- Nopp140: (embryonic stage 7, RNA in situ); (embryonic cycle 6, RNA in situ); 14 more
- Mis12: (embryonic cycle 8, RNA in situ); (embryonic cycle 7, RNA in situ); 7 more
- Rab5: (embryonic stage 3, RNA in situ); (embryonic stage 13, RNA in situ); 15 more
- Rme-8 (Receptor mediated endocytosis 8): (embryonic stage 10, RNA in situ); (embryonic stage 14, RNA in situ); 20 more
- Rcd5: (embryonic cycle 7, RNA in situ); (embryonic stage 13, RNA in situ); 20 more
- CG6204 (uncharacterized protein): (embryonic cycle 4, RNA in situ); (embryonic stage 1, RNA in situ); 10 more
- CG7737: (embryonic cycle 8, RNA in situ); (embryonic cycle 5, RNA in situ); 7 more
- mRpL23: (embryonic stage 6, RNA in situ); (embryonic stage 3, RNA in situ); 10 more
- Tsp96F: (embryonic cycle 7, RNA in situ); (embryonic stage 1, RNA in situ); 10 more
- CG1146: (embryonic cycle 6, RNA in situ); (embryonic stage 1, RNA in situ); 10 more
- fbp: (embryonic stage 2, RNA in situ); (embryonic stage 1, RNA in situ); 7 more
- ND-24: (embryonic stage 3, RNA in situ); (embryonic stage 2, RNA in situ); 20 more
- CG13088: (embryonic cycle 7, RNA in situ); (embryonic stage 3, RNA in situ); 10 more
- nrv1: (embryonic stage 5, RNA in situ); (embryonic cycle 4, RNA in situ); 14 more
- Isha: (embryonic cycle 4, RNA in situ); (embryonic stage 4, RNA in situ); 20 more
- hng2: (embryonic stage 3, RNA in situ); (embryonic cycle 8, RNA in situ); 10 more
- VhaM9.7-b: (embryonic stage 8, RNA in situ); (embryonic stage 9, RNA in situ); 20 more
- CG42233: (embryonic stage 1, RNA in situ); (embryonic cycle 4, RNA in situ); 7 more
- EndoA: (embryonic stage 1, RNA in situ); (embryonic cycle 8, RNA in situ); 10 more
- CG17230 (uncharacterized protein): (embryonic cycle 7, RNA in situ); (embryonic cycle 6, RNA in situ); 7 more
- CG1486: (embryonic cycle 4, RNA in situ); (embryonic stage 12, RNA in situ); 20 more
- png: (embryonic cycle 8, RNA in situ); (embryonic stage 6, RNA in situ); 10 more
- CG5446: (embryonic cycle 4, RNA in situ); (embryonic cycle 8, RNA in situ); 20 more
- fs(1)Ya: (embryonic cycle 7, RNA in situ); (embryonic stage 4, western) PMID:10364432; 21 more
- trol (terribly reduced optic lobes): (embryonic stage 15, immunohistochemistry) PMID:10824099; (embryonic stage 4, RNA in situ) PMID:10824099
- alt: (embryonic stage 1, RNA in situ); (embryonic cycle 8, RNA in situ); 20 more
- CG8490 (uncharacterized protein): (embryonic cycle 4, RNA in situ); (embryonic cycle 8, RNA in situ); 7 more
- tutl: (embryonic stage 6, RNA in situ); (embryonic stage 4, RNA in situ); 3 more
- Sod3: (embryonic cycle 6, RNA in situ); (embryonic stage 5, RNA in situ); 14 more
- Phf5a (PHD finger protein 5a): (embryonic stage 12, RNA in situ); (embryonic stage 16, RNA in situ); 20 more
- CG10171: (embryonic stage 2, RNA in situ); (embryonic stage 6, RNA in situ); 10 more
- RhoGAP92B: (embryonic cycle 5, RNA in situ); (embryonic cycle 7, RNA in situ); 7 more
- CG11899: (embryonic cycle 3, RNA in situ); (embryonic cycle 8, RNA in situ); 10 more
- WRNexo: (embryonic stage 4, RNA in situ); (embryonic stage 5, RNA in situ); 12 more
- CG1532 (uncharacterized protein): (embryonic stage 1, RNA in situ); (embryonic cycle 7, RNA in situ); 10 more
- pros: (embryonic stage 14, in situ reporter) PMID:10777805; (embryonic stage 6, RNA in situ) PMID:1673362; 4 more
- ps: (embryonic stage 14, RNA in situ); (embryonic stage 13, RNA in situ); 2 more
- Sdc: (embryonic cycle 8, RNA in situ); (embryonic cycle 7, RNA in situ); 12 more
- CG31542 (uncharacterized protein): (embryonic cycle 7, RNA in situ); (embryonic stage 5, RNA in situ); 10 more
- CG1103: (embryonic stage 3, RNA in situ); (embryonic stage 2, RNA in situ); 7 more
- CG5131: (embryonic cycle 4, RNA in situ); (embryonic stage 3, RNA in situ); 7 more
- CG43861: (embryonic stage 11, RNA in situ); (embryonic stage 8, RNA in situ); 16 more
- ms(3)98B: (embryonic stage, in situ reporter)
- Ppcs (Phosphopantothenoylcysteine synthetase): (embryonic cycle 5, RNA in situ); (embryonic cycle 7, RNA in situ); 7 more
- CG33672: (embryonic cycle 3, RNA in situ); (embryonic stage 10, RNA in situ); 14 more
- ZIPIC: (embryonic stage 5, RNA in situ); (embryonic stage 11, RNA in situ); 20 more
- P58IPK: (embryonic cycle 4, RNA in situ); (embryonic cycle 6, RNA in situ); 7 more
- BthD: (embryonic cycle 6, immunohistochemistry) PMID:14612395; (embryonic stage 3, immunohistochemistry) PMID:14612395; 19 more
- CG5902: (embryonic cycle 5, RNA in situ); (embryonic stage 3, RNA in situ); 20 more
- opa: (embryonic stage 4, RNA in situ); (embryonic stage 5, RNA in situ); 28 more
- CG8067: (embryonic stage 3, RNA in situ); (embryonic stage 6, RNA in situ); 12 more
- CG2915: (embryonic stage 9, RNA in situ); (embryonic cycle 4, RNA in situ); 14 more
- ath: (embryonic stage 10, RNA in situ); (embryonic stage 9, RNA in situ); 14 more
- Sema1b: (embryonic stage 2, northern) PMID:10704872
- pix: (embryonic stage 5, RNA in situ); (embryonic stage 8, RNA in situ); 20 more
- PIG-C: (embryonic stage 16, RNA in situ); (embryonic stage 12, RNA in situ); 20 more
- ND-15: (embryonic stage 6, RNA in situ); (embryonic cycle 5, RNA in situ); 20 more
- Ilp7: (pharate adult stage P12, RT-PCR) PMID:20059956; (pharate adult stage P11, RT-PCR) PMID:20059956; 9 more
- emc: (embryonic stage 3, RNA in situ); (embryonic stage, northern) PMID:1690604; 16 more
- Ran: (embryonic cycle 7, RNA in situ); (embryonic stage 9, RNA in situ); 21 more
- egg: (embryonic cycle 4, RNA in situ); (prepupal stage, RT-PCR) PMID:18493619; 57 more
- CG6028: (embryonic stage 2, RNA in situ); (embryonic cycle 4, RNA in situ); 10 more
- Set: (embryonic stage 2, RNA in situ); (embryonic stage 7, RNA in situ); 28 more
- Tdrd3: (embryonic stage 4, RNA in situ); (embryonic cycle 7, RNA in situ); 14 more
- Bug22: (embryonic stage 14, RNA in situ); (embryonic stage 2, RNA in situ); 14 more
- CG32579: (embryonic cycle 5, RNA in situ); (embryonic stage 3, RNA in situ); 16 more
- Pli: (embryonic stage, western) PMID:10330490
- CG5149: (embryonic cycle 3, RNA in situ); (embryonic stage 3, RNA in situ); 7 more
- alpha-Est2: (day 5 of adulthood, northern) PMID:12974951; (third instar larval stage, northern) PMID:12974951; 1 more
- eco: (embryonic stage 11, RNA in situ); (embryonic stage 5, RNA in situ); 16 more
- gsb: (embryonic stage 9, in situ reporter) PMID:10885752; (embryonic stage 11, in situ reporter) PMID:10885752; 69 more
- Sln: (larval stage, northern) PMID:18838551; (adult stage, northern) PMID:18838551
- SPARC: (embryonic stage 4, RT-PCR) PMID:18445681; (embryonic stage 5, RT-PCR) PMID:18445681
- CG11504 (uncharacterized protein): (embryonic cycle 4, RNA in situ); (embryonic stage 3, RNA in situ); 7 more
- Gasp (gasp): (late extended germ band stage, northern) PMID:10333571; (embryonic stage 12, northern) PMID:10333571; 29 more
- Nak: (embryonic cycle 7, RNA in situ); (embryonic stage 2, RNA in situ); 10 more
- Acsl: (embryonic stage 1, RNA in situ); (embryonic cycle 4, immunohistochemistry) PMID:21385576; 38 more
- CG12896: (day 2 of adulthood, northern) PMID:11677042; (third instar larval stage, northern) PMID:11677042; 3 more
- Mi-2: (embryonic stage 7, western) PMID:19165147; (embryonic stage 12, western) PMID:19165147; 20 more
- Sem1: (embryonic cycle 4, RNA in situ); (embryonic stage 7, RNA in situ); 16 more
- Pdss2: (embryonic stage 1, RNA in situ); (embryonic cycle 4, RNA in situ); 11 more
- CG18213: (embryonic stage 10, RNA in situ); (embryonic cycle 7, RNA in situ); 14 more
- Ssb-c31a: (embryonic stage 5, RNA in situ); (embryonic stage 8, RNA in situ); 20 more
- Uggt: (embryonic stage, northern) PMID:7729408
- Trxr2: (embryonic cycle 3, RNA in situ); (embryonic cycle 7, RNA in situ); 7 more
- Nulp1: (embryonic stage 7, RNA in situ); (embryonic stage 10, RNA in situ); 14 more
- CG10962 (uncharacterized protein): (embryonic cycle 5, RNA in situ); (embryonic stage 5, RNA in situ); 10 more
- unpg: (embryonic stage 4, RNA in situ); (embryonic stage 5, RNA in situ); 10 more
- peb (pebbled): (embryonic stage 5, RNA in situ) PMID:26896327
- Cf2: (embryonic stage 11, RNA in situ); (embryonic stage 9, RNA in situ); 20 more
- Pi3K21B: (embryonic stage 5, northern) PMID:9370280; (embryonic cycle 4, RNA in situ); 35 more
- Zmynd8: (embryonic stage 3, RNA in situ); (embryonic stage 2, RNA in situ); 7 more
- CG43333: (embryonic stage 9, RNA in situ); (embryonic cycle 5, RNA in situ); 16 more
- Cox10: (embryonic cycle 7, RNA in situ); (embryonic cycle 4, RNA in situ); 7 more
- ara: (embryonic stage 6, RNA in situ); (embryonic stage 7, RNA in situ); 54 more
- Doc1 (Dorsocross1): (embryonic stage 8, immunohistochemistry) PMID:12783790; (embryonic stage 9, immunohistochemistry) PMID:12783790; 7 more
- Chc (Clathrin heavy chain): (embryonic stage, immunohistochemistry) PMID:19577664; (embryonic stage, RNA in situ) PMID:19577664
- CG9231: (embryonic stage 2, RNA in situ); (embryonic stage 6, RNA in situ); 10 more
- Polr2K: (embryonic cycle 3, RNA in situ); (embryonic stage 14, RNA in situ); 20 more
- Top1: (embryonic cycle 3, northern) PMID:8393572; (embryonic stage 4, northern) PMID:8393572; 9 more
- prod: (embryonic stage 4, RNA in situ); (embryonic stage 12, RNA in situ); 23 more
- Crys: (pharate adult stage P13, northern) PMID:10049575; (embryonic stage 1, RNA in situ); 17 more
- zuc (zucchini): (embryonic cycle 4, RNA in situ); (embryonic stage 2, RNA in situ); 14 more
- eIF2D: (embryonic stage 14, RNA in situ); (embryonic stage 15, RNA in situ); 20 more
- osk: (embryonic stage 2, immunohistochemistry) PMID:14993189; (embryonic cycle 5, immunohistochemistry) PMID:14993189; 26 more
- eEF1beta: (embryonic stage 9, RNA in situ); (embryonic cycle 8, RNA in situ); 20 more
- kn: (embryonic stage 5, RNA in situ); (embryonic stage 6, RNA in situ); 1 more
- MME1: (embryonic stage 4, RNA in situ); (embryonic stage 1, RNA in situ); 10 more
- hry (hairy): (embryonic stage 4, in situ reporter) PMID:10559488; (early extended germ band stage, in situ reporter) PMID:28305477; 33 more
- Taf10: (embryonic cycle 6, RNA in situ) PMID:10669741; (embryonic cycle 7, RNA in situ); 39 more
- prg (piragua): (embryonic stage 10, RNA in situ); (embryonic stage 7, RNA in situ); 16 more
- PGRP-LD: (embryonic stage 5, RNA in situ); (embryonic stage 3, RNA in situ); 10 more
- Eaf: (embryonic cycle 3, RNA in situ); (embryonic stage 12, RNA in situ); 20 more
- Rsbp15 (Radial spoke binding protein 15): (embryonic cycle 7, RNA in situ); (embryonic cycle 8, RNA in situ); 7 more
- CG4627: (embryonic cycle 4, RNA in situ); (embryonic stage 2, RNA in situ); 10 more
- CG10979: (embryonic stage 9, RNA in situ); (embryonic cycle 3, RNA in situ); 20 more
- CG9588: (embryonic cycle 4, RNA in situ); (embryonic cycle 6, RNA in situ); 7 more
- Vps52: (embryonic cycle 7, RNA in situ); (embryonic cycle 5, RNA in situ); 20 more
- CG3184: (embryonic stage 9, RNA in situ); (embryonic cycle 6, RNA in situ); 14 more
- CG12219: (embryonic stage 6, RNA in situ); (embryonic stage 13, RNA in situ); 20 more
- mRpL43: (embryonic cycle 8, RNA in situ); (embryonic cycle 6, RNA in situ); 18 more
- RhoGAP1A: (embryonic stage 12, RNA in situ); (embryonic stage 16, RNA in situ); 20 more
- p120ctn: (embryonic stage 1, RNA in situ); (embryonic stage 4, RNA in situ); 21 more
- nub: (early extended germ band stage, northern) PMID:1680380; (embryonic stage 11, northern) PMID:1680380; 20 more
- CG8833: (embryonic stage 6, RNA in situ); (embryonic stage 1, RNA in situ); 10 more
- PSMG1: (embryonic stage 12, RNA in situ); (embryonic stage 11, RNA in situ); 16 more
- CG12084: (embryonic cycle 5, RNA in situ); (embryonic cycle 4, RNA in situ); 20 more
- anon-17Cc: (embryonic stage 2, northern) PMID:8155575; (embryonic stage 8, northern) PMID:8155575; 19 more
- CG33116: (embryonic stage 13, RNA in situ); (embryonic stage 5, RNA in situ); 20 more
- CG31441: (embryonic cycle 7, RNA in situ); (embryonic stage 15, RNA in situ); 20 more
- metro: (embryonic stage 5, northern) PMID:20427642; (embryonic stage 15, northern) PMID:20427642; 30 more
- anon-82Aa: (embryonic stage 2, RNA in situ) PMID:10704843
- Men-b: (embryonic cycle 4, RNA in situ); (embryonic cycle 6, RNA in situ); 10 more
- Fak: (first instar larval stage, western) PMID:10585440; (embryonic stage, northern) PMID:10506176; 49 more
- CG13049: (embryonic stage 10, RNA in situ); (embryonic cycle 4, RNA in situ); 16 more
- dx: (embryonic cycle 3, RNA in situ); (embryonic stage 3, northern) PMID:8150285; 47 more
- Syn2: (pharate adult stage P12, western) PMID:19836389; (prepupal stage P3, western) PMID:19836389; 42 more
- bs: (embryonic stage 4, RNA in situ); (embryonic stage 7, RNA in situ); 20 more
- opm: (embryonic stage 2, RNA in situ); (embryonic cycle 4, RNA in situ); 7 more
- Grx3: (embryonic stage 12, RNA in situ); (embryonic stage 6, RNA in situ); 20 more
- Patronin: (embryonic cycle 8, RNA in situ); (embryonic stage 7, RNA in situ); 20 more
- yuri: (larval stage, western) PMID:18477609; (embryonic stage, western) PMID:18477609; 1 more
- Phyhd1: (embryonic stage 6, RNA in situ) PMID:28860209; (embryonic stage 6, transcript expression) PMID:28860209
- CG31301: (embryonic cycle 4, RNA in situ); (embryonic stage 9, RNA in situ); 20 more
- pst: (embryonic stage 7, RNA in situ); (embryonic stage 4, RNA in situ); 12 more
- GstE7: (embryonic stage 1, RNA in situ); (embryonic cycle 6, RNA in situ); 14 more
- emb: (embryonic stage, immunohistochemistry) PMID:10924475; (embryonic stage 6, RNA in situ); 17 more
- Ilp1: (prepupal stage P3, RT-PCR) PMID:20059956; (pharate adult stage P12(ii), RT-PCR) PMID:20059956; 20 more
- Nt5a: (embryonic cycle 3, RNA in situ); (embryonic stage 16, RNA in situ); 20 more
- Snmp1: (embryonic stage 1, RNA in situ); (embryonic stage 2, RNA in situ); 7 more
- CG14966: (embryonic stage 3, RNA in situ); (embryonic cycle 6, RNA in situ); 16 more
- Rpn10: (pupal stage P5, western) PMID:19654212; (pharate adult stage, western) PMID:19654212; 41 more
- Droj2: (embryonic cycle 5, RNA in situ); (embryonic stage 6, RNA in situ); 20 more
- aft: (embryonic stage 12, northern) PMID:10068643; (embryonic stage 1, northern) PMID:10068643; 25 more
- PDCD-5 (Programmed Cell Death 5): (embryonic stage 5, RNA in situ); (embryonic stage 14, RNA in situ); 20 more
- fzy (fizzy): (embryonic stage 7, immunohistochemistry) PMID:7730407; (embryonic stage 4, RNA in situ); 23 more
- CG33144: (embryonic cycle 6, RNA in situ); (embryonic stage 3, RNA in situ); 11 more
- Ac78C: (embryonic stage 8, RNA in situ); (embryonic stage 7, RNA in situ); 4 more
- Tao: (embryonic stage 4, RNA in situ); (embryonic stage 8, RNA in situ); 20 more
- CG11398: (embryonic stage 12, RNA in situ); (embryonic cycle 3, RNA in situ); 20 more
- lqf: (embryonic stage 6, RNA in situ); (embryonic stage 8, RNA in situ); 20 more
- Nle: (embryonic cycle 4, RNA in situ); (embryonic cycle 7, RNA in situ); 16 more
- Nedd4: (embryonic stage 11, RNA in situ); (embryonic stage 2, RNA in situ); 20 more
- Afg3l2: (embryonic stage 11, RNA in situ); (embryonic stage 1, RNA in situ); 16 more
- CG34164: (embryonic stage 5, RNA in situ); (embryonic stage 6, RNA in situ); 1 more
- CG1161: (embryonic cycle 8, RNA in situ); (embryonic stage 15, RNA in situ); 20 more
- CG31689: (embryonic cycle 6, RNA in situ); (embryonic stage 3, RNA in situ); 7 more
- Lon: (embryonic cycle 3, RNA in situ); (embryonic stage 15, RNA in situ); 18 more
- E(spl)mdelta-HLH: (wandering third instar larval stage, RT-PCR) PMID:19348652; (prepupal stage, RT-PCR) PMID:19348652
- scramb2: (embryonic stage 6, RNA in situ); (embryonic stage 16, RNA in situ); 19 more
- Mccc1: (embryonic cycle 6, RNA in situ); (embryonic stage 1, RNA in situ); 7 more
- pch2: (embryonic stage 2, RNA in situ); (embryonic stage 7, RNA in situ); 12 more
- CG13698: (embryonic cycle 5, RNA in situ); (embryonic cycle 4, RNA in situ); 7 more
- Rpn5 (Regulatory particle non-ATPase 5): (embryonic stage 4, RNA in situ); (embryonic stage 14, RNA in situ); 20 more
- Inx2: (embryonic stage 4, RNA in situ); (embryonic stage 5, RNA in situ); 12 more
- CanB: (embryonic cycle 6, RNA in situ); (embryonic cycle 7, RNA in situ); 7 more
- CG15439: (embryonic cycle 7, RNA in situ); (embryonic stage 2, RNA in situ); 10 more
- per: (adult stage, RT-PCR) PMID:22217096
- Rab18: (embryonic stage 15, RNA in situ); (embryonic cycle 8, RNA in situ); 16 more
- TfIIEbeta: (embryonic cycle 6, RNA in situ); (embryonic stage 5, RNA in situ); 20 more
- RhoGDI: (embryonic stage 4, RNA in situ); (embryonic cycle 6, RNA in situ); 10 more
- CG33107: (embryonic cycle 4, RNA in situ); (embryonic cycle 3, RNA in situ); 7 more
- Ibf2: (embryonic stage 2, RNA in situ); (embryonic stage 7, RNA in situ); 16 more
- Rip11: (embryonic stage 10, RNA in situ); (embryonic cycle 7, RNA in situ); 20 more
- CG13454: (embryonic stage 5, RNA in situ); (embryonic stage 4, RNA in situ); 1 more
- Atx2: (first instar larval stage, RT-PCR) PMID:27833845; (embryonic stage 4, RNA in situ); 79 more
- Pa1: (embryonic stage 6, RNA in situ); (embryonic stage 4, RNA in situ); 10 more
- Trl: (embryonic stage 7, RNA in situ); (embryonic stage 9, RNA in situ); 20 more
- RpS20: (embryonic stage 2, RNA in situ); (embryonic stage 9, RNA in situ); 21 more
- ND-B14.5B: (embryonic stage 9, RNA in situ); (embryonic cycle 6, RNA in situ); 14 more
- CG8272: (embryonic stage 3, RNA in situ); (embryonic cycle 6, RNA in situ); 7 more
- Fbxl7: (embryonic stage 6, RNA in situ); (embryonic stage 4, RNA in situ); 1 more
- CG8036: (embryonic stage 11, RNA in situ); (embryonic cycle 7, RNA in situ); 20 more
- cos: (embryonic stage 6, immunohistochemistry) PMID:9244298; (embryonic stage 12, immunohistochemistry) PMID:9244298; 5 more
- upd2: (embryonic stage 9, RNA in situ) PMID:16277982
- Mppe: (embryonic cycle 8, RNA in situ); (embryonic cycle 4, RNA in situ); 10 more
- RfC3: (embryonic cycle 7, RNA in situ); (embryonic cycle 8, RNA in situ); 10 more
- CG34213: (embryonic stage 1, RNA in situ); (embryonic cycle 4, RNA in situ); 7 more
- Art3: (embryonic cycle 5, northern) PMID:14705965; (adult stage, northern) PMID:14705965; 40 more
- CG9948: (embryonic cycle 8, RNA in situ); (embryonic cycle 4, RNA in situ); 10 more
- TwdlT: (embryonic cycle 8, RNA in situ); (embryonic stage 6, RNA in situ); 10 more
- neur: (early extended germ band stage, northern) PMID:1717258; (blastoderm stage, northern) PMID:1717258; 34 more
- yemG3b: (embryonic stage 5, RNA in situ) PMID:1699639; (embryonic cycle 3, RNA in situ) PMID:1699639; 14 more
- GalT1: (embryonic cycle 6, RNA in situ); (embryonic cycle 5, RNA in situ); 7 more
- Adar: (embryonic stage 3, RNA in situ) PMID:19720447; (embryonic stage 5, RNA in situ) PMID:25414802; 69 more
- CG12391: (embryonic stage 1, RNA in situ); (embryonic stage 8, RNA in situ); 20 more
- Acat1: (embryonic cycle 4, RNA in situ); (embryonic stage 5, RNA in situ); 10 more
- asRNA:CR43944: (embryonic stage 4, RNA in situ); (embryonic stage 10, RNA in situ); 16 more
- smog: (embryonic stage 3, RNA in situ) PMID:26780298; (blastoderm stage, RNA in situ) PMID:26780298; 6 more
- CG15529: (embryonic cycle 6, RNA in situ); (embryonic cycle 3, RNA in situ); 7 more
- CG6769 (uncharacterized protein): (embryonic stage 16, RNA in situ); (embryonic stage 2, RNA in situ); 16 more
- HmgD: (embryonic cycle 8, RNA in situ); (embryonic stage 2, RNA in situ) PMID:8018733; 32 more
- EndoG: (embryonic stage 1, RNA in situ); (embryonic cycle 7, RNA in situ); 10 more
- Gfat2: (embryonic stage 6, RNA in situ); (embryonic stage 1, RNA in situ); 14 more
- imd: (embryonic stage 5, RNA in situ); (embryonic cycle 5, RNA in situ); 10 more
- Coq6: (embryonic stage 16, RNA in situ); (embryonic cycle 6, RNA in situ); 14 more
- Snx6: (embryonic cycle 3, RNA in situ); (embryonic stage 2, RNA in situ); 7 more
- glo: (embryonic stage 11, RNA in situ); (embryonic stage 12, RNA in situ); 20 more
- MED25: (embryonic stage 8, RNA in situ); (embryonic stage 3, RNA in situ); 12 more
- CG11444 (uncharacterized protein): (embryonic stage 5, RNA in situ); (embryonic stage 14, RNA in situ); 20 more
- Hexo2: (embryonic cycle 6, RNA in situ); (embryonic cycle 4, RNA in situ); 7 more
- morgue: (prepupal stage P3, RT-PCR) PMID:12021768; (prepupal stage P3, RT-PCR) PMID:12021772; 101 more
- RpL35A: (embryonic stage 4, RNA in situ); (embryonic stage 8, RNA in situ); 20 more
- Art8: (embryonic stage 5, RNA in situ); (embryonic stage 11, northern) PMID:14705965; 25 more
- Dpck: (embryonic cycle 8, RNA in situ); (embryonic stage 7, RNA in situ); 20 more
- Cp110: (embryonic stage 3, RNA in situ); (embryonic cycle 5, RNA in situ); 10 more
- Drgx: (embryonic stage 6, RNA in situ); (embryonic stage 4, RNA in situ); 10 more
- zen2: (embryonic cycle 7, northern) PMID:2850265; (embryonic cycle 8, northern) PMID:2850265; 14 more
- trc: (embryonic stage 11, RNA in situ); (embryonic stage 13, RNA in situ); 13 more
- Rpn13: (embryonic cycle 8, RNA in situ); (embryonic stage 9, RNA in situ); 16 more
- CG17359: (embryonic stage 6, RNA in situ); (embryonic stage 2, RNA in situ); 10 more
- milt: (embryonic stage 5, RNA in situ); (embryonic cycle 8, RNA in situ); 25 more
- aay: (embryonic cycle 5, RNA in situ); (embryonic cycle 8, RNA in situ); 16 more
- Cyp304a1: (embryonic stage 1, RNA in situ) PMID:19289821; (embryonic stage 2, RNA in situ) PMID:19289821
- UQCR-6.4: (embryonic stage 16, RNA in situ); (embryonic stage 11, RNA in situ); 13 more
- fws: (embryonic stage 6, RNA in situ); (embryonic stage 3, RNA in situ); 10 more
- C3G: (embryonic cycle 4, RNA in situ); (embryonic stage 2, RNA in situ); 9 more
- CG43346 (uncharacterized protein): (embryonic cycle 4, RNA in situ); (embryonic cycle 3, RNA in situ); 7 more
- Nprl3: (embryonic stage 13, RNA in situ); (embryonic stage 7, RNA in situ); 20 more
- phtm: (embryonic stage 1, RNA in situ) PMID:19289821; (embryonic stage 2, RNA in situ) PMID:19289821
- CG1598: (embryonic cycle 8, RNA in situ); (embryonic cycle 4, RNA in situ); 13 more
- Aplip1: (embryonic stage 17, northern) PMID:11912189; (embryonic stage 15, northern) PMID:11912189; 1 more
- CtIP: (embryonic stage 6, RNA in situ); (embryonic stage 5, RNA in situ); 14 more
- noi: (embryonic cycle 7, RNA in situ); (embryonic stage 7, RNA in situ); 20 more
- Ack: (embryonic stage 1, RNA in situ); (embryonic stage 4, RNA in situ); 12 more
- unc-4: (embryonic stage 1, RNA in situ); (embryonic stage 11, RNA in situ); 20 more
- Argk1: (embryonic cycle 4, RNA in situ); (embryonic stage 6, RNA in situ); 11 more
- Aven: (embryonic stage 2, RNA in situ); (embryonic cycle 7, RNA in situ) PMID:21368576; 27 more
- ZnT49B: (embryonic stage 2, RNA in situ); (embryonic cycle 8, RNA in situ); 10 more
- mura: (embryonic stage 15, RNA in situ); (embryonic stage 16, RNA in situ); 11 more
- PEK: (embryonic stage 6, RNA in situ); (embryonic stage 5, RNA in situ); 10 more
- Cadps: (adult stage, northern) PMID:11516399
- Lmpt (Limpet): (embryonic stage 12, RNA in situ); (embryonic stage 16, RNA in situ); 4 more
- cold: (embryonic stage 5, RNA in situ) PMID:21423573; (embryonic stage 5, RNA in situ); 22 more
- lncRNA:CR33987 (long non-coding RNA:CR33987): (embryonic stage 1, RNA in situ); (embryonic cycle 3, RNA in situ); 10 more
- Lkb1: (embryonic cycle 6, RNA in situ); (embryonic cycle 8, RNA in situ); 10 more
- CG12290: (embryonic cycle 6, RNA in situ); (embryonic cycle 8, RNA in situ); 7 more
- CDK2AP1 (CDK2-associated protein 1): (embryonic stage 3, RNA in situ); (embryonic stage 7, RNA in situ); 20 more
- dan (distal antenna): (embryonic stage 5, immunohistochemistry) PMID:15162514; (embryonic stage 7, RNA in situ); 2 more
- CG8478: (embryonic stage 5, RNA in situ); (embryonic stage 3, RNA in situ); 16 more
- CG5861: (embryonic stage 7, RNA in situ); (embryonic cycle 7, RNA in situ); 20 more
- agt: (embryonic cycle 7, RNA in situ); (embryonic stage 1, RNA in situ); 7 more
- pdm2: (embryonic stage 4, RNA in situ); (embryonic stage 6, RNA in situ); 8 more
- Egm: (embryonic stage 3, RNA in situ); (embryonic cycle 6, RNA in situ); 10 more
- mre11: (embryonic stage 2, RNA in situ); (embryonic stage 8, RNA in situ); 16 more
- Pfdn5 (Prefoldin 5): (embryonic stage 2, RNA in situ); (embryonic cycle 5, RNA in situ); 7 more
- CG10208 (uncharacterized protein): (embryonic cycle 3, RNA in situ); (embryonic cycle 7, RNA in situ); 7 more
- inc: (embryonic cycle 6, RNA in situ); (embryonic stage 13, RNA in situ); 20 more
- Psf3: (embryonic stage 3, RNA in situ); (embryonic cycle 8, RNA in situ); 7 more
- cbt: (embryonic cycle 8, RNA in situ); (embryonic stage 3, RNA in situ); 10 more
- CG6962: (embryonic stage 7, RNA in situ); (embryonic stage 6, RNA in situ); 14 more
- TpnC73F: (P-stage, RT-PCR) PMID:12558500; (late third instar larval stage, RT-PCR) PMID:12558500; 42 more
- spidey: (embryonic stage 2, RNA in situ); (embryonic stage 1, RNA in situ); 10 more
- CG8321: (embryonic cycle 7, RNA in situ); (embryonic cycle 6, RNA in situ); 7 more
- bib: (embryonic stage 10, RNA in situ); (embryonic stage 8, RNA in situ); 6 more
- CG1738: (embryonic cycle 7, RNA in situ); (embryonic stage 5, RNA in situ); 10 more
- Ank: (pharate adult stage P15(i), northern) PMID:10844021; (larval stage, northern) PMID:10844021; 44 more
- Hibch: (embryonic cycle 5, RNA in situ); (embryonic cycle 8, RNA in situ); 7 more
- CG1024: (embryonic stage 6, RNA in situ); (embryonic stage 8, RNA in situ); 20 more
- pan: (embryonic stage 6, RNA in situ); (embryonic stage 8, RNA in situ); 15 more
- Doc3: (embryonic stage 8, immunohistochemistry) PMID:12783790; (embryonic stage 11, immunohistochemistry) PMID:12783790; 7 more
- pyd3: (embryonic stage 8, RNA in situ); (embryonic stage 7, RNA in situ); 5 more
- CG9265: (embryonic stage 2, RNA in situ); (embryonic cycle 8, RNA in situ); 7 more
- Cks85A: (embryonic cycle 6, RNA in situ); (embryonic cycle 8, RNA in situ); 10 more
- CG17568: (embryonic stage 7, RNA in situ); (embryonic cycle 6, RNA in situ); 20 more
